Organism: Homo sapiens
Source: miEAA, miRTarBase mature

microRNAs (81):
- hsa-miR-101-3p
- hsa-miR-124-3p
- hsa-miR-1245a
- hsa-miR-1297
- hsa-miR-1305
- hsa-miR-153-3p
- hsa-miR-181a-5p
- hsa-miR-181b-5p
- hsa-miR-181c-5p
- hsa-miR-181d-5p
- hsa-miR-199a-3p
- hsa-miR-199b-3p
- hsa-miR-200b-3p
- hsa-miR-200c-3p
- hsa-miR-2115-3p
- hsa-miR-22-3p
- hsa-miR-221-3p
- hsa-miR-222-5p
- hsa-miR-24-1-5p
- hsa-miR-24-2-5p
- hsa-miR-25-3p
- hsa-miR-26a-5p
- hsa-miR-26b-5p
- hsa-miR-30c-5p
- hsa-miR-3129-5p
- hsa-miR-32-5p
- hsa-miR-335-3p
- hsa-miR-3529-3p
- hsa-miR-363-3p
- hsa-miR-367-3p
- hsa-miR-3686
- hsa-miR-374c-5p
- hsa-miR-383-5p
- hsa-miR-3934-5p
- hsa-miR-4262
- hsa-miR-429
- hsa-miR-4465
- hsa-miR-448
- hsa-miR-4662a-3p
- hsa-miR-4755-3p
- hsa-miR-4775
- hsa-miR-495-3p
- hsa-miR-498-5p
- hsa-miR-5006-5p
- hsa-miR-548a-5p
- hsa-miR-548ab
- hsa-miR-548ad-5p
- hsa-miR-548ae-5p
- hsa-miR-548ak
- hsa-miR-548am-5p
- hsa-miR-548ap-5p
- hsa-miR-548aq-5p
- hsa-miR-548ar-5p
- hsa-miR-548as-5p
- hsa-miR-548au-5p
- hsa-miR-548ay-5p
- hsa-miR-548b-5p
- hsa-miR-548bb-5p
- hsa-miR-548c-5p
- hsa-miR-548d-5p
- hsa-miR-548h-5p
- hsa-miR-548i
- hsa-miR-548j-5p
- hsa-miR-548n
- hsa-miR-548o-5p
- hsa-miR-548w
- hsa-miR-548y
- hsa-miR-559
- hsa-miR-5688
- hsa-miR-590-3p
- hsa-miR-600
- hsa-miR-6073
- hsa-miR-615-3p
- hsa-miR-655-3p
- hsa-miR-6882-3p
- hsa-miR-8062
- hsa-miR-8079
- hsa-miR-8084
- hsa-miR-92a-3p
- hsa-miR-92b-3p
- hsa-miR-936

microRNA set: DDIT4
